NONHSAG012846
Homo sapiens, miEAA, NPInter mature

microRNAs (16):
- hsa-miR-149-3p
- hsa-miR-342-3p
- hsa-miR-532-3p
- hsa-miR-212-5p
- hsa-miR-4306
- hsa-miR-185-3p
- hsa-miR-377-3p
- hsa-miR-4644
- hsa-miR-371a-3p
- hsa-miR-33b-3p
- hsa-miR-31-5p
- hsa-miR-33a-3p
- hsa-miR-376b-3p
- hsa-miR-361-3p
- hsa-miR-376a-3p
- hsa-miR-299-3p
